l-ascorbic acid binding
Homo sapiens, Harmonizome dataset GO Molecular Function Annotations

Interacting selectively and non-covalently with L-ascorbic acid, (2R)-2-[(1S)-1,2-dihydroxyethyl]-4-hydroxy-5-oxo-2,5-dihydrofuran-3-olate; L-ascorbic acid is vitamin C and has co-factor and anti-oxidant activities in many species. (Gene Ontology, GO_0031418)

Link: http://amigo.geneontology.org/amigo/term/GO:0031418
Set type: molecular function
Association: gene-molecular function associations from curated gene annotations
Measurement: association by literature curation

Genes (21):
- P4HTM (prolyl 4-hydroxylase, transmembrane)
- PHYH (phytanoyl-CoA 2-hydroxylase)
- TMLHE (trimethyllysine hydroxylase, epsilon)
- P4HA1 (prolyl 4-hydroxylase subunit alpha 1)
- OGFOD1 (2-oxoglutarate and iron dependent oxygenase domain containing 1)
- EGLN3 (egl-9 family hypoxia inducible factor 3)
- P4HA2 (prolyl 4-hydroxylase subunit alpha 2)
- DBH (dopamine beta-hydroxylase)
- ALKBH3 (alkB homolog 3, alpha-ketoglutarate dependent dioxygenase)
- PLOD2 (procollagen-lysine,2-oxoglutarate 5-dioxygenase 2)
- PLOD1 (procollagen-lysine,2-oxoglutarate 5-dioxygenase 1)
- P3H1 (prolyl 3-hydroxylase 1)
- OGFOD2 (2-oxoglutarate and iron dependent oxygenase domain containing 2)
- OGFOD3 (2-oxoglutarate and iron dependent oxygenase domain containing 3)
- P4HA3 (prolyl 4-hydroxylase subunit alpha 3)
- EGLN2 (egl-9 family hypoxia inducible factor 2)
- PAM (peptidylglycine alpha-amidating monooxygenase)
- P3H2 (prolyl 3-hydroxylase 2)
- P3H3 (prolyl 3-hydroxylase 3)
- PLOD3 (procollagen-lysine,2-oxoglutarate 5-dioxygenase 3)
- EGLN1 (egl-9 family hypoxia inducible factor 1)
